Gene set: Aarskog syndrome
Species: Homo sapiens
Database: Enrichr library Rare Diseases AutoRIF ARCHS4 Predictions
Set type: genes associated with a disease
Resource: https://amp.pharm.mssm.edu/geneshot/

Genes (200):
DENND1C, ATG16L2, TLN1, MAP3K3, MPEG1, PARP10, AP5B1, IL6R, NBEAL2, PTPN6, PBX2, RASA3, TNFRSF10C, TMEM127, RPS6KA1, LILRA6, PPP1R18, FBRS, FGR, LGALS9, MGAT1, KLF13, TNFRSF14, MYO1G, PIK3CD,
SMAP2, SLC7A7, ALOX5, CD4, IGF2R, SH3BP1, NCF1C, CDC42SE1, PTAFR, GAK, ARRB2, DNM2, PSTPIP1, SECTM1, CYTH1, TMC8, EHBP1L1, LFNG, P2RY13, GNAI2, CSF2RB, C5AR1, RASGRP2, NCF1, LRP10,
SPI1, SELPLG, PREX1, HLA-B, STK40, NCF1B, TYK2, HK3, RGS14, GPSM3, ABCA7, MLLT6, APOBR, RIN3, STXBP2, UNC13D, SBNO2, RELT, TGFB1, GRK2, IL10RA, CPPED1, ARHGAP25, CYBB, LSP1,
RASAL3, DENND4B, EVI2B, COTL1, LILRA1, ABTB1, SIGLEC5, RNF149, ARHGAP9, CTSS, ARHGAP30, LILRB2, SUN2, SIPA1, TRAPPC14, PLCB2, PIK3R5, RASSF5, RIPOR2, RAPGEF1, ADCY7, TCIRG1, ARHGAP4, FMNL1, LAPTM5,
MAN2B1, JAK3, IL4R, OSCAR, FPR2, CD300LB, CORO1A, KHNYN, ZDHHC18, FPR1, NCKAP1L, CFP, MYO9B, PRKCD, DOCK2, ITGAM, CTDSP1, TEP1, OGFR, ADAM8, NFAM1, HLA-C, PILRA, LYN, TLR2,
AOAH, WAS, ARHGAP45, CEACAM3, CHST15, ARAP1, NADK, TNFRSF1B, WDR81, HLA-A, ARHGAP27, SIGLEC9, TYMP, FKBP8, PLBD1, AKNA, GRK6, SLC12A9, LITAF, SIRPB2, SAMHD1, SEPTIN9, DENND3, R3HDM4, HCLS1,
CYTH4, PACS1, BTN3A1, WIPF1, LRCH4, SIRPB1, HLA-E, ELF4, ISY1-RAB43, THEMIS2, DPEP2, SIGLEC14, KDM2A, ARHGEF18, DOCK8, RNF166, ELL, TLR8, ITGAX, VSIR, NLRC5, HCK, CCR1, NOD2, EFHD2,
RXRA, NCF2, STAT6, GLT1D1, CSK, PPM1M, TMC6, PSD4, GMIP, ADGRE5, RARA, XPO6, IL17RA, VASP, LRRC25, CSF1R, MYO1F, CCDC88B, ADA2, LCP1, PARVG, LILRB3, PLEKHO2, TRIM25, SHKBP1
